Organism: Arabidopsis thaliana
Source: AGRIS AtRegNet

Unconfirmed direct targets, activated, PMID 16554366 (1):
CAL

Transcription factor: HB51 (AT5G03790)
